sperm pseudopod physiology variant
Caenorhabditis elegans, WormBase phenotype annotations

Animals exhibit variations in any physical or chemical process required for the pseudopod of the sperm to carry out its normal functions or activities or be able to perceive and respond to stimuli, compared to control animals.

Identifier: WBPhenotype:0001498
Parent terms: is a germ cell physiology variant; is a anatomical phenotype

Genes whose perturbation gives this phenotype (3):
- fer-1 (C2 domain-containing protein;Sperm vesicle fusion protein fer-1): (allele) WBPaper00040337
- spe-6 (Serine/threonine-protein kinase spe-6): (allele) WB:WBVar00087758; (allele) WB:WBVar00087790; (allele) WB:WBVar00087804
- fer-6: (allele) WB:WBVar00087746
